Organism: Xenopus tropicalis
Source: Gene Ontology annotations
Aspect: molecular function
Evidence codes: IBA biological aspect of ancestor; IEA electronic annotation

Genes annotated directly (1):
- gnmt: enables, IEA; IBA

GO term: glycine N-methyltransferase activity
Catalysis of the reaction: S-adenosyl-L-methionine + glycine = S-adenosyl-L-homocysteine + sarcosine.
Identifier: GO:0017174
Parent terms: is a N-methyltransferase activity; is a S-adenosylmethionine-dependent methyltransferase activity
